Transcription factor: JRK (Jrk helix-turn-helix protein)
Species: Homo sapiens
Database: ChEA3 tissue library, ovary
Content: genes co-expressed with the factor in samples of this tissue

Co-expressed genes (300):
LRRC14, CPSF1, DBN1, SLFNL1, HS1BP3, ZNF696, TONSL, PSMG4, DECR2, COL27A1, SGSM2, AP2A2, SCRIB, MLXIP, TIGD5, ZNF517, BCL2L2, ZDHHC8, CLUH, GEMIN4, ARHGAP39, ZFTRAF1, TRIM65, BOP1, RGS12,
GLI4, TMEM204, FBXL6, HSF1, MMP23B, MYBBP1A, HDAC10, PLEKHG3, RTEL1-TNFRSF6B, CAMKK2, CTD-2132N18.3, ZFP41, CELSR3, HSD3B7, ABHD16B, NDOR1, PPP1R16A, AGAP3, MRGPRF, GPAA1, CCDC85C, VDAC1P12, GBGT1, DPH1, MAEA,
POLD1, SPEM1, SPG7, NOD1, COX6A2, NCOR2, SOX12, ZNF500, RP11-101E5.7, AHDC1, MED22, HMGXB3, CCDC187, GATD1, RP11-566K11.2, ZNF512B, ADAMTS10, SYNGAP1, VN1R20P, UHRF1, RP11-822E23.4, RP11-597A11.3, ACTN4P2, LZTR1, NEURL4,
ZC3H3, RP3-389A20.2, RP11-96J15.1, FOXK1, OR4Q2, RP1-48J14.1, RBMS1P1, TPRX1P1, RPL12P5, GCN1, SCAND2P, ALDH16A1, PLXNA1, RP4-604A21.1, RECQL4, RP11-807E13.3, OSTF1P1, HOXC12, EIF4A1, TRIO, AC092646.1, MED25, HGH1, RP11-359I18.1, TP53TG3E,
RP11-613E4.5, UVSSA, TELO2, LIMS2, ARFGAP1, RP11-152F13.13, SLC33A2, MED16, TAS2R60, CYP4F35P, PPP1R11P2, RABEP2, ADARB1, PIGQ, CSPG4, GS1-115G20.2, KRT18P67, FUZ, RAP1GAP2, FBXW5, RANGAP1, PROP1, RP11-144O23.22, AC026248.1, HMGB1P35,
CCDC142, HDAC5, ARFRP1, PKD1P6, TSEN2P1, SRCAP, TRAPPC9, GPR153, SHARPIN, CDK5R1, MUM1, BOK, EP400P1, PROSER3, TGFBRAP1, RP1-34L19.1, ZNF764, MPRIP, TMEM259, AC103564.6, PRR12, MICAL3, PLEKHG4, RHPN1, EPPK1,
PMPCA, SHPK, RBM14, SNRNP70, OBSCN, CICP14, MAP1S, SACK1H, DAB2IP, TSPAN19, DPP9, FBXL19, SNED1, RING1, SKI, RTEL1, GNGT2, PUS1, PLEC, VARS1, BRPF1, ASPNAT, MEGF6, FZR1, MLLT1,
ADAMTS2, SPEG, CROCCP2, ULK1, NELFB, SZT2, ADCY7, SLC52A2, PYCR3, NOL3, EXOSC3P2, AP1M1, POLG, PCED1A, RP5-892F13.2, ZYX, SETD1B, CALHM2, INPP5E, HSPA7, GHSR, TNK2, RNF207, BRAT1, TOP3B,
REL, LY6K, ZNF707, SLC4A2, SUMO1P4, CCNJL, PHRF1, CORO7, EEF1A1P32, HS3ST3A1, CSK, C19orf48P, PIGL, SYTL1, RP11-534L6.3, ARHGEF1, KDM2B, PNMA3, SLC9A5, RBM14-RBM4, DHX30, TAS2R4, MTG2, CH507-210P18.3, DENND4B,
JMJD4, MAU2, NPEPL1, SIGLEC22P, USP17L17, SBF1, E4F1, RHBDF1, TOR4A, ZNF710, AMDHD2, MTCYBP5, MINK1, SIRT4, MRGBP, NDUFA9P1, VPS51, CNTROB, PPP6R2, EXD3, DVL1, DCAF8, PKD1P1, NRBP2, TNS2,
DCAF15, TEDC1, MROH6, IDUA, SLC66A1, GAK, MXD4, RAI1, KATNB1, CDK15, IQSEC3, MYO15B, LETM1, RP11-462H3.2, TYK2, DGKZ, DNAJC5, KCTD7, QSOX2, EHMT1, RNF215, MYO1C, RP11-157G21.2, CTBP1, PELP1,
AARS2, HCFC1, CNNM3, ADCK5, WASH2P, EP400, LEUTX, SGSH, PTPN23, ZZEF1, RP11-613M10.9, DHX34, NSUN5P1, MECP2, LA16C-349E11.1, DGCR2, CSKMT, FAM193B, REXO1, BRD7P1, NAGLU, ABCC10, PIGV, RP11-1212A22.1, SOX5P1
